Organism: Homo sapiens
Source: miEAA, HMDD precursor

microRNAs (3):
hsa-let-7b, hsa-let-7a-5p, hsa-mir-155

microRNA set: Monocytic Leukemia
